Compound: APRATASTAT
Species: Homo sapiens
Database: Probes & Drugs

Targets (7):
- ADAM10 (ADAM metallopeptidase domain 10): biochemical pActivity 7.15
- MMP1 (matrix metallopeptidase 1): inhibitor; biochemical pActivity 7.48
- MMP3 (matrix metallopeptidase 3): biochemical pActivity 8.0
- MMP9 (matrix metallopeptidase 9): biochemical pActivity 7.09
- ADAM9 (ADAM metallopeptidase domain 9): biochemical pActivity 7.07
- ADAM17 (ADAM metallopeptidase domain 17): inhibitor, modulator; biochemical pActivity 7.7; cellular pActivity 6.85
- MMP13 (matrix metallopeptidase 13): inhibitor, modulator; biochemical pActivity 8.1; drug target
